chromosome 15q13.3 microdeletion syndrome
Homo sapiens, Rat Genome Database disease ontology annotations

A chromosomal deletion syndrome that is characterized by intellectual dsability, developmental delay, autism spectrum disorder and seizure, has material basis in autosomal dominant inheritance of partial deletion of the long arm of chromosome 15.

Identifier: DOID:0060394
Synonyms: 15q13.3 microdeletion; 15q13.3 microdeletion syndrome; chromosome 15q13.3 deletion syndrome
Parent terms: is a chromosomal deletion syndrome; is a intellectual disability; is a visual epilepsy
Evidence codes: EXP inferred from experiment; IAGP association of genotype and phenotype; ISS sequence or structural similarity

Genes annotated directly (3):
- KLF13 (KLF transcription factor 13): EXP from CTD
- OTUD7A (OTU deubiquitinase 7A): ISS from MouseDO
- CHRNA7 (cholinergic receptor nicotinic alpha 7 subunit): EXP from CTD; IAGP from ClinVar PMID:25741868
